# primary ciliary dyskinesia 26

Organism: Drosophila melanogaster
Source: Alliance of Genome Resources disease annotations
Evidence codes: IEA electronic annotation

A primary ciliary dyskinesia that is characterized by autosomal recessive inheritance with inner and outer dynein arm defect, neonatal respiratory distress, recurrent upper and lower airway disease, bronchiectasis, and variable occurence of laterality defects and has material basis in homozygous or compound heterozygous mutation in the C21ORF59 gene on chromosome 21q22.

Associated genes (1):
- CG18675 (uncharacterized protein): implicated via orthology, IEA based on CFAP298 (Hsa)

Identifier: DOID:0110627
Synonyms: CFAP298-RELATED DISORDERS; CILD26; primary ciliary dyskinesia 26 with or without situs inversus
Parent terms: is a primary ciliary dyskinesia
